SRF_MCF-7_hg19_1 (part 2 of 2)
Homo sapiens, Harmonizome dataset ENCODE Transcription Factor Binding Site Profiles

Set type: transcription factor binding site profile
Association: gene-transcription factor binding site profile associations by binding of transcription factor near transcription start site of gene in cell line
Measurement: transcription factor DNA-binding by ChIP-seq

Genes, continued:
NDUFA11, NDUFA13, NDUFA5, NDUFA9, NDUFAF1, NDUFAF3, NDUFB6, NDUFB9, NDUFC2, NDUFC2-KCTD14, NDUFS1, NDUFS3, NDUFS5, NDUFS7, NDUFV1, NEDD1, NEDD8, NEDD8-MDP1, NEK1, NELFA, NEMP1, NEU1, NEURL2, NF2, NFATC2IP,
NFATC4, NFE2L2, NFIL3, NFKBIB, NFKBIL1, NFS1, NFX1, NFXL1, NFYA, NGDN, NHLRC3, NHP2, NIF3L1, NIPA2, NKAP, NKIRAS1, NME1, NME1-NME2, NME6, NMNAT1, NMT1, NOA1, NOBOX, NOC3L, NOC4L,
NOL10, NOL11, NOL8, NOLC1, NOP16, NOP9, NOPCHAP1, NOSIP, NOXA1, NPAS2, NPC2, NPDC1, NPHP1, NPHP3, NPHP3-ACAD11, NPHP3-AS1, NR1H2, NR2C1, NR2F2, NR2F6, NR4A2, NR6A1, NRAS, NRBP1, NRDC,
NRDE2, NRIP1, NRP2, NSA2, NSDHL, NSL1, NSMCE2, NSUN2, NSUN4, NTAN1, NTAQ1, NTMT1, NUBP2, NUBPL, NUCKS1, NUDCD1, NUDT1, NUDT16, NUDT5, NUF2, NUFIP1, NUMA1, NUMB, NUMBL, NUP107,
NUP133, NUP153, NUP155, NUP214, NUP35, NUP42, NUP54, NUP58, NUP62CL, NUTF2, NVL, NXF1, NXT1, OARD1, OAS3, OAZ3, OCEL1, ODAD1, ODAD3, ODF2, ODR4, OFD1, OGA, OGDH, OGFOD3,
OGT, OLFM1, OMA1, OPA1, OPA3, OPN3, ORC2, ORC3, ORC5, ORMDL3, OSBPL2, OSBPL8, OSGIN2, OTUD5, OTUD6B, OTUD7B, OTULIN, OXA1L, OXNAD1, OXSR1, P2RX2, P4HB, PA2G4, PABIR1, PABPC1,
PABPC1L, PABPN1, PACSIN2, PAEP, PAFAH2, PAGR1, PAK1IP1, PAK4, PALB2, PALS1, PAN2, PAN3, PAN3-AS1, PANX1, PAPOLA, PARN, PARP1, PARP2, PARP4, PARS2, PAWR, PAXBP1, PBXIP1, PCBP1, PCBP1-AS1,
PCBP2, PCCB, PCDHGB1, PCF11, PCIF1, PCLO, PCMTD1, PCNA, PCNP, PCNX3, PCOLCE2, PCTP, PCYOX1L, PCYT1A, PDAP1, PDCD10, PDCD11, PDCD5, PDCD6, PDCD7, PDCL3, PDE7A, PDE8A, PDHA1, PDHX,
PDLIM5, PDLIM7, PDS5A, PEDS1, PEDS1-UBE2V1, PEF1, PELP1, PEMT, PET100, PET117, PEX1, PEX11B, PEX12, PEX13, PEX14, PEX16, PEX2, PEX3, PEX39, PFAS, PFKFB3, PFKFB4, PFKM, PFN1, PGBD4,
PGD, PGS1, PHB2, PHF12, PHF23, PHF5A, PHF7, PHKG2, PHLDA1, PHLDA2, PHTF2, PIF1, PIGF, PIGG, PIGO, PIGU, PIH1D1, PIK3R4, PIKFYVE, PINX1, PITPNA, PITPNM1, PJA2, PKM, PKNOX1,
PLA2G15, PLAA, PLEKHA3, PLEKHA7, PLEKHG2, PLEKHM3, PLK1, PLK2, PLOD1, PLPPR2, PMM1, PMS2, PMS2P4, PNKP, PNN, PNO1, PNPLA4, PNPLA8, POC1B, POC1B-GALNT4, POC5, PODNL1, POFUT4, POLA1, POLD1,
POLD4, POLDIP2, POLG, POLG2, POLQ, POLR1A, POLR1B, POLR1D, POLR1E, POLR1F, POLR1G, POLR1H, POLR2A, POLR2B, POLR2E, POLR2H, POLR2I, POLR2K, POLR3A, POLR3B, POLR3C, POLR3F, POMT1, POMT2, POP1,
POP4, POP7, PPAN, PPAN-P2RY11, PPARD, PPHLN1, PPIA, PPID, PPIG, PPIH, PPIL1, PPIL2, PPIL3, PPIL4, PPM1B, PPM1H, PPP1CB, PPP1R12A, PPP1R12B, PPP1R12C, PPP1R13L, PPP1R15B, PPP1R37, PPP1R3D, PPP1R3E,
PPP1R8, PPP2CA, PPP2R1A, PPP2R3B, PPP2R3C, PPP2R5C, PPP2R5D, PPP2R5E, PPP4C, PPP4R3A, PPP6C, PPP6R1, PPP6R3, PPRC1, PPTC7, PPWD1, PRC1, PRCP, PRDM4, PRDM7, PRDX3, PRELID3A, PRH1-PRR4, PRICKLE3, PRIMPOL,
PRKAB1, PRKAB2, PRKACB, PRKAG1, PRKAR1B, PRKCI, PRKCSH, PRKDC, PRKRIP1, PRMT1, PRMT2, PRMT3, PRMT6, PRORP, PROSER1, PRP4K, PRPF18, PRPF31, PRPF6, PRPF8, PRR11, PRR14, PRRG2, PRRT3, PRUNE2,
PSCA, PSD, PSKH1, PSMA3-AS1, PSMA6, PSMB1, PSMB2, PSMB4, PSMC1, PSMC3, PSMC3IP, PSMD10, PSMD11, PSMD3, PSMD4, PSMD5, PSMD8, PSME1, PSME2, PSME3, PSMG1, PSMG3, PSMG4, PSTK, PTCD1,
PTCD2, PTCD3, PTER, PTGER4, PTGES2, PTGES3, PTGR2, PTK2B, PTMA, PTOV1, PTP4A1, PTPN11, PTPN6, PTPRCAP, PTPRE, PTRH2, PUF60, PUM3, PURB, PUS10, PVR, PWP1, PWWP2A, PYM1, QPCTL,
QRICH1, QTRT2, R3HDM1, RAB11A, RAB11B, RAB11FIP1, RAB1B, RAB27A, RAB27B, RAB2B, RAB3A, RAB3C, RAB40C, RAB5B, RAB6A, RAB8B, RABGEF1, RABL3, RACGAP1, RAD17, RAD18, RAD51AP2, RAD54L, RAE1, RAET1K,
RAF1, RALY, RANBP1, RANBP2, RANBP6, RAP2A, RAP2B, RAPGEF3, RAPGEF6, RARS1, RARS2, RASAL2, RASSF4, RASSF5, RB1, RBBP5, RBBP6, RBIS, RBL1, RBM15, RBM15B, RBM18, RBM19, RBM22, RBM23,
RBM28, RBM34, RBM39, RBM41, RBM42, RBM48, RBM6, RBM8A, RBSN, RCE1, RECQL, RECQL4, RECQL5, RELB, RELL1, RER1, REV3L, REXO4, RFC1, RFC2, RFC3, RFC4, RFESD, RFT1, RFX5,
RFXANK, RGL2, RGS5, RHEBL1, RIC8B, RIDA, RIF1, RIMOC1, RIOX1, RIT1, RITA1, RLF, RMDN3, RMI1, RMND1, RMP64, RNASEH1, RND3, RNF113A, RNF114, RNF115, RNF139, RNF141, RNF144B, RNF151,
RNF166, RNF216, RNF223, RNF25, RNF31, RNF34, RNF41, RNF7, RNF8, RNH1, RNPS1, RNU11, RNU6ATAC, RO60, ROMO1, RPAP1, RPGR, RPIA, RPL10, RPL11, RPL12, RPL13, RPL13A, RPL13AP5, RPL15,
RPL18, RPL21, RPL21P28, RPL22, RPL22L1, RPL23, RPL24, RPL26, RPL27, RPL28, RPL29, RPL31, RPL32, RPL32P3, RPL35A, RPL36AL, RPL37, RPL38, RPL39, RPL4, RPL41, RPL5, RPL7L1, RPL8, RPL9,
RPLP2, RPN1, RPN2, RPPH1, RPRD1B, RPS11, RPS12, RPS13, RPS14, RPS15A, RPS16, RPS19, RPS2, RPS20, RPS24, RPS25, RPS27, RPS27A, RPS29, RPS3, RPS3A, RPS6KB2, RPS7, RPS8, RPUSD2,
RRAGA, RRAS, RRM1, RRP1, RRP15, RRP1B, RRS1, RSAD1, RSBN1, RSF1, RSPH1, RSPH3, RSRC1, RSRC2, RSU1, RTEL1, RTEL1-TNFRSF6B, RTF2, RTN4, RTTN, RUFY1, RUNDC1, RUVBL1, RWDD1, RYBP,
S100A1, S100PBP, SAE1, SAMD10, SAMD13, SAMTOR, SAP30BP, SAP30L, SAR1B, SART1, SART3, SASS6, SAXO2, SAXO6, SBDS, SBDSP1, SCAF1, SCAF11, SCAI, SCAND1, SCAND2P, SCARNA13, SCARNA27, SCD5, SCFD2,
SCNM1, SCRN3, SDE2, SDHAF2, SDR39U1, SEC11A, SEC13, SEC16A, SEC22A, SECISBP2, SELENOK, SELENOW, SEMA3C, SENP1, SENP2, SENP3, SENP3-EIF4A1, SENP5, SEPHS2, SEPTIN2, SEPTIN7P2, SEPTIN7P9, SERINC5, SERP1, SERPINA5,
SERPINB8, SERPINH1, SERPINI1, SERTAD1, SERTAD3, SESN1, SETD3, SETD5, SETDB1, SETX, SF3A3, SF3B4, SF3B5, SF3B6, SFR1, SFSWAP, SGF29, SGMS1, SGO1, SH3BP5L, SHARPIN, SHB, SHC1, SHF, SHLD2,
SHMT1, SHOC2, SHPK, SIKE1, SINHCAF, SIPA1L3, SIRT2, SIRT6, SIVA1, SIX2, SIX4, SIX5, SKA2, SKAP2, SKIC3, SKIC8, SLC11A2, SLC15A4, SLC16A5, SLC16A6, SLC19A2, SLC1A5, SLC25A16, SLC25A22, SLC25A25,
SLC25A28, SLC25A3, SLC25A32, SLC25A4, SLC25A40, SLC25A46, SLC25A53, SLC29A2, SLC2A4, SLC30A7, SLC31A1, SLC33A1, SLC35A1, SLC35A4, SLC35A5, SLC35B1, SLC35C1, SLC35E1, SLC35F5, SLC35H1, SLC38A6, SLC38A9, SLC39A1, SLC39A13, SLC39A3,
SLC39A6, SLC39A9, SLC43A1, SLC44A1, SLC4A1AP, SLC4A2, SLC60A2, SLC61A1, SLC6A14, SLC8A3, SLC9B1, SLF1, SLIRP, SLX4IP, SLX9, SMARCAD1, SMARCD2, SMC4, SMCR8, SMG5, SMG6, SMG7, SMG7-AS1, SMG8, SMIM13,
SMIM14, SMIM7, SMPD4, SMU1, SMUG1, SMURF1, SMYD2, SNAI2, SNAPC3, SNAPC5, SND1, SNF8, SNHG10, SNHG11, SNHG29, SNHG32, SNHG5, SNHG6, SNHG7, SNHG9, SNIP1, SNORA11B, SNORA17A, SNORA17B, SNORA21,
SNORA52, SNORA64, SNORA71D, SNORA71E, SNORA78, SNORA7A, SNORA84, SNORD101, SNORD105, SNORD12, SNORD12B, SNORD15A, SNORD18A, SNORD2, SNORD35B, SNORD46, SNORD48, SNORD49A, SNORD49B, SNORD50A, SNORD50B, SNORD54, SNORD55, SNORD60, SNORD68,
SNORD74, SNORD75, SNORD76, SNRNP200, SNRNP40, SNRPA, SNRPA1, SNRPB, SNRPB2, SNRPC, SNRPD1, SNRPD2, SNRPE, SNX17, SNX18, SOCS1, SOCS4, SON, SOST, SP1, SP140L, SP3, SP4, SPACA5, SPACA9,
SPAG4, SPAG7, SPAG9, SPAST, SPATA13, SPATA24, SPATA2L, SPATA4, SPHK2, SPOPL, SPRR2C, SPRYD4, SPSB3, SPTLC1, SPTLC2, SPTSSB, SPTY2D1, SRCAP, SRD5A1, SREK1, SREK1IP1, SRF, SRFBP1, SRP72, SRPRA,
SRR, SRRD, SRRM1, SRRT, SRSF11, SRSF2, SSBP1, SSH3, SSNA1, SSR3, SSR4P1, SSU72, ST13, ST20, ST20-AS1, ST20-MTHFS, ST3GAL1, ST7, ST7-AS1, ST7-OT4, STAG1, STAG3L4, STAM2, STARD10, STARD7,
STAT1, STAT2, STAT3, STAU1, STBD1, STC2, STEEP1, STIP1, STK10, STK11IP, STK16, STK35, STK36, STMP1, STOML2, STPG2, STRADA, STRADB, STRN3, STT3B, STX10, STX12, STX16, STX16-NPEPL1, STX18,
STX4, STX8, STXBP5L, STYX, SUCLG1, SUFU, SUGCT, SUGP1, SUGT1P3, SUMF1, SUN2, SUPT16H, SUPT4H1, SUPT5H, SUPT7L, SUPV3L1, SURF6, SVOP, SWT1, SYF2, SYNCRIP, SYNGAP1, SYNJ2, SYS1, SYS1-DBNDD2,
SZRD1, TAB3, TACSTD2, TADA3, TAF11, TAF3, TAF4, TAF5L, TAF6L, TAF9, TANGO6, TAOK2, TAOK3, TAPBPL, TARS1, TARS2, TASOR2, TATDN1, TATDN2, TATDN3, TAX1BP3, TBC1D10B, TBC1D12, TBC1D14, TBC1D17,
TBC1D19, TBC1D2, TBC1D31, TBCB, TBCC, TBCCD1, TBCE, TBCK, TBL3, TBP, TBX3, TBXAS1, TCEA1, TCEANC2, TCERG1, TCF7, TCF7L2, TCOF1, TCTN3, TDG, TDH, TDP1, TECR, TEDC1, TENT5A,
TENT5C, TEP1, TERC, TERF1, TERF2IP, TEX13A, TEX2, TFAP2C, TFF1, TFG, TFIP11, TFPT, THAP10, THAP11, THAP4, THAP5, THAP7, THAP7-AS1, THAP8, THBS1, THEM4, THOC1, THOC5, THOC6, THSD1P1,
THUMPD1, THUMPD3, TICRR, TIGD1, TIGD4, TIGD5, TIMCC, TIMM10, TIMM10B, TIMM13, TIMM29, TIMM9, TIMMDC1, TIMP3, TINF2, TIPARP, TIPARP-AS1, TIPRL, TLE3, TLE4, TLN1, TM7SF2, TM9SF2, TM9SF4, TMA16,
TMBIM4, TMED1, TMED10, TMED2, TMED7, TMED7-TICAM2, TMEM101, TMEM102, TMEM106B, TMEM106C, TMEM11, TMEM116, TMEM123, TMEM126A, TMEM127, TMEM134, TMEM138, TMEM141, TMEM147, TMEM14B, TMEM14C, TMEM161B, TMEM165, TMEM167A, TMEM167B,
TMEM170A, TMEM179B, TMEM183A, TMEM183BP, TMEM184A, TMEM184C, TMEM198, TMEM198B, TMEM203, TMEM205, TMEM208, TMEM222, TMEM230, TMEM231, TMEM237, TMEM238, TMEM25, TMEM256, TMEM256-PLSCR3, TMEM258, TMEM260, TMEM38A, TMEM39A, TMEM41A, TMEM41B,
TMEM59, TMEM60, TMEM63A, TMEM69, TMEM72-AS1, TMEM79, TMEM9, TMEM91, TMEM94, TMEM9B, TMTC3, TMUB2, TMX2, TMX2-CTNND1, TNFAIP1, TNPO3, TNRC6B, TNS4, TOB1, TOB2, TOGARAM1, TOM1L1, TOM1L2, TOMM22, TOMM6,
TOMM70, TOP1MT, TOP2A, TOP3A, TOP3B, TOPBP1, TOR1A, TOX4, TP53RK, TPBG, TPCN1, TPD52L1, TPD52L2, TPI1P2, TPK1, TPM1, TPM2, TPM3, TPR, TPRKB, TPRN, TPT1, TRADD, TRAF3IP2-AS1, TRAF4,
TRAF5, TRAF7, TRAK2, TRAP1, TRAPPC1, TRAPPC10, TRAPPC12, TRAPPC2, TRAPPC2B, TRAPPC4, TRAPPC6A, TRAPPC6B, TRIAP1, TRIM35, TRIM41, TRIM45, TRIM46, TRIP11, TRIP4, TRIP6, TRIQK, TRMT1, TRMT10A, TRMT10C, TRMT11,
TRMT13, TRMT1L, TRMT2A, TRMT44, TRMT5, TRMT6, TRMT61A, TRMT61B, TRNAU1AP, TROAP, TRPC4AP, TRPM7, TRRAP, TRUB1, TRUB2, TSC1, TSEN2, TSEN34, TSFM, TSG101, TSHZ3, TSLIG2, TSLIG3A, TSLIG3B, TSN,
TSPAN2, TSPAN6, TSR2, TSSC4, TSSK6, TSTD2, TTC1, TTC13, TTC21A, TTC21B, TTC31, TTC33, TTC4, TTC9C, TTI1, TTLL12, TTLL5, TUBB4B, TUBGCP3, TUBGCP6, TUFM, TUFT1, TUG1, TUSC3, TUT1,
TUT7, TWF1, TXLNG, TXNDC11, TXNDC16, TXNDC17, TXNDC9, TXNL4B, TYW1, TYW1B, TYW2, TYW5, U2AF1, U2AF2, U2SURP, UACA, UBA52, UBAC1, UBALD1, UBAP2, UBB, UBC, UBE2F, UBE2F-SCLY, UBE2M,
UBE2S, UBE2T, UBE3B, UBE4A, UBFD1, UBL3, UBL5, UBL7, UBP1, UBQLN1, UBQLN4, UBR2, UBR4, UBR7, UBTD1, UCHL5, UCKL1, UCP2, UFL1, UGDH, UGP2, UIMC1, ULBP1, ULK1, UMPS,
UNC45A, UPF2, UPF3A, UPF3B, UQCC3, UQCC6, UQCRH, UQCRQ, URB2, URM1, USE1, USP14, USP15, USP16, USP20, USP22, USP24, USP3, USP30, USP36, USP37, USP40, USP42, USP5, USP8,
USPL1, UTP11, UTP15, UTP3, UVRAG, UXT, VAMP4, VASP, VCL, VCPKMT, VEZT, VGF, VIL1, VIPAS39, VIRMA, VMA12, VMA22, VMAC, VMP1, VPS13D, VPS18, VPS25, VPS26A, VPS26C, VPS28,
VPS33B, VPS37A, VPS45, VPS4B, VPS72, VTI1B, WAC, WARS1, WASHC3, WASHC5, WBP4, WDFY2, WDHD1, WDPCP, WDR1, WDR11, WDR12, WDR13, WDR18, WDR24, WDR25, WDR31, WDR36, WDR37, WDR4,
WDR45B, WDR53, WDR59, WDR5B, WDR62, WDR70, WDR74, WDR75, WDR81, WDR83, WDR83OS, WDR87, WFDC3, WHAMM, WIPI1, WNT6, WRAP73, WSB1, WWOX, WWTR1-AS1, XAB2, XKR7, XPC, XPNPEP3, XRCC1,
XRCC3, XRCC4, YARS1, YBEY, YEATS4, YIPF2, YIPF5, YJU2, YJU2B, YKT6, YTHDF2, YTHDF3, YWHAZ, YY1AP1, ZBED11, ZBTB1, ZBTB11, ZBTB20, ZBTB25, ZBTB26, ZBTB3, ZBTB37, ZBTB4, ZBTB40, ZBTB45,
ZBTB5, ZBTB6, ZBTB7B, ZC3H10, ZC3H11A, ZC3H13, ZC3H15, ZC3H18, ZC3H3, ZC3H6, ZC3HC1, ZCCHC17, ZCCHC3, ZCCHC9, ZCRB1, ZDHHC4, ZDHHC7, ZER1, ZFAND2A, ZFAND3, ZFAT, ZFP1, ZFP14, ZFP3, ZFP36,
ZFP36L2, ZFP41, ZFP62, ZFP64, ZFP91, ZFP91-CNTF, ZFPL1, ZFYVE1, ZFYVE21, ZFYVE26, ZGRF1, ZKSCAN2, ZKSCAN5, ZMAT2, ZMIZ2, ZMPSTE24, ZMYM5, ZNF133, ZNF140, ZNF146, ZNF165, ZNF180, ZNF181, ZNF182, ZNF2,
ZNF200, ZNF211, ZNF213, ZNF219, ZNF222, ZNF223, ZNF226, ZNF227, ZNF23, ZNF250, ZNF251, ZNF252P, ZNF252P-AS1, ZNF26, ZNF260, ZNF263, ZNF268, ZNF277, ZNF283, ZNF302, ZNF304, ZNF318, ZNF324, ZNF331, ZNF335,
ZNF337, ZNF33A, ZNF346, ZNF350, ZNF367, ZNF384, ZNF408, ZNF410, ZNF414, ZNF436, ZNF436-AS1, ZNF438, ZNF443, ZNF444, ZNF446, ZNF449, ZNF460, ZNF461, ZNF493, ZNF497, ZNF500, ZNF517, ZNF524, ZNF530, ZNF543,
ZNF544, ZNF547, ZNF548, ZNF561, ZNF562, ZNF565, ZNF569, ZNF570, ZNF572, ZNF575, ZNF576, ZNF585B, ZNF594, ZNF599, ZNF606, ZNF611, ZNF614, ZNF623, ZNF627, ZNF628, ZNF629, ZNF644, ZNF646, ZNF653, ZNF668,
ZNF669, ZNF670, ZNF670-ZNF695, ZNF687, ZNF689, ZNF7, ZNF701, ZNF706, ZNF708, ZNF721, ZNF724, ZNF74, ZNF747, ZNF76, ZNF764, ZNF772, ZNF778, ZNF782, ZNF785, ZNF787, ZNF789, ZNF79, ZNF799, ZNF8, ZNF805,
ZNF81, ZNF830, ZNF837, ZNF839, ZNF841, ZNF846, ZNF850, ZNF93, ZNHIT2, ZNHIT3, ZNRD2, ZRANB2, ZRANB3, ZSCAN21, ZSCAN22, ZSCAN31, ZSCAN9, ZSWIM3, ZSWIM4, ZSWIM6, ZW10, ZWILCH, ZYX
